# NAD-dependent protein lysine deacylase activity

Organism: Rattus norvegicus
Source: Gene Ontology annotations
Aspect: molecular function
Evidence codes: IEA electronic annotation

Catalysis of the reaction: N6-acyl-L-lysyl-[protein] + NAD+ + H2O = 2''-O-acyl-ADP-D-ribose + nicotinamide + L-lysyl-[protein].

Genes annotated directly (2):
- Sirt7 (sirtuin 7): enables, IEA
- Sirt2 (sirtuin 2): enables, IEA

Further genes annotated to more specific terms (5):
- Sirt1 (sirtuin 1)
- Sirt3 (sirtuin 3)
- Sirt4 (sirtuin 4)
- Sirt5 (sirtuin 5)
- Sirt6 (sirtuin 6)

Identifier: GO:0141218
Parent terms: is a acyltransferase activity, transferring groups other than amino-acyl groups; is a catalytic activity, acting on a protein; is a deacylase activity
Child terms with annotated genes: NAD-dependent protein lysine deacetylase activity (7); protein-succinyllysine desuccinylase activity (2); protein-glutaryllysine deglutarylase activity (2); NAD-dependent protein-lysine depropionylase activity (2)
